GO term: structural constituent of egg chorion
Species: Drosophila melanogaster
Database: Gene Ontology annotations
Description: The action of a molecule that contributes to the structural integrity of an egg chorion. An example of this is found in Drosophila melanogaster.
Identifier: GO:0005213
Parent terms: is a structural molecule activity
Aspect: molecular function
Evidence codes: IC inferred by curator; IDA direct assay; IEA electronic annotation; IMP mutant phenotype; NAS non-traceable author statement; TAS traceable author statement

Genes annotated directly (11):
- Femcoat (femcoat): enables, NAS PMID:11744369
- Cp7Fa (Chorion protein a at 7F): enables, IC PMID:24109603
- Cp18 (Chorion protein 18): enables, TAS PMID:11744369; IC PMID:24109603
- Cp15 (Chorion protein 15): enables, IC PMID:24109603
- Cp16 (Chorion protein 16): enables, IC PMID:24109603
- dec (defective chorion): enables, IMP PMID:3378704; IEA
- Cp7Fc (Chorion protein c at 7F): enables, IC PMID:24109603
- Cp38 (Chorion protein 38): enables, IC PMID:24109603; IMP PMID:30382186
- Cp36 (Chorion protein 36): enables, IC PMID:24109603; IDA PMID:27752139
- Cp7Fb (Chorion protein b at 7F): enables, IC PMID:24109603
- Cp19 (Chorion protein 19): enables, IC PMID:24109603
